# gamma-tubulin complex localization (GO:0033566)

Organism: Drosophila melanogaster
Source: FlyEnrichr library GO Biological Process GeneRIF
Set type: genes linked to the term through PubMed papers that mention both

Genes (9):
- Zfrp8 (Zinc finger protein RP-8)
- Scgbeta (Sarcoglycan beta)
- Grip75 (Grip75)
- gammaTub37C (gamma-Tubulin at 37C)
- bcd (bicoid)
- Grip84 (Gamma-tubulin ring protein 84)
- gammaTub23C (gamma-Tubulin at 23C)
- Mgtor (Megator)
- Grip71 (Grip71)
